# Acinic cell carcinoma

Organism: Homo sapiens
Source: Enrichr library Rare Diseases AutoRIF ARCHS4 Predictions
Set type: genes associated with a disease
Resource: https://amp.pharm.mssm.edu/geneshot/

Genes (200):
ATXN2L, LRP5, TRIP12, ARF3, FLII, TRIP10, RAB35, TMEM63B, KHSRP, DVL3, MYO5B, PRKCSH, ZDHHC5, NACC1, NHSL3, NIBAN2, ATN1, FOSL2, HTT, MYH14, PTPN23, GAK, ETS2, AP1B1, PKP3,
UBR4, MLEC, GCN1, LAD1, ADAM15, MOGS, CTNND1, ITPR3, ARHGAP35, PCNX3, MYO1C, GNB2, VAV2, ABCC1, SRC, ISY1-RAB43, PRPF8, MINK1, MYH9, RAI1, CHMP4B, ST14, EPS8L2, AP3D1, HNRNPUL2-BSCL2,
GRINA, SPINT1, TM9SF3, MYO9B, DNM2, ACTN4, CLCN7, TNIP1, TAOK2, DOT1L, SBNO2, SLC4A2, TBC1D9B, CLUH, ZC3H12A, KDM5C, PDXK, ITPKC, GIPC1, OSBP, ERF, TRRAP, TRAF7, NDST1, ARHGEF2,
TICAM1, ZSWIM8, SERINC2, MYO1E, STRN4, RRBP1, CCAR2, SCAF1, SMG5, FBXL19, NUMA1, GPR107, ELMO3, BAG6, REXO1, U2AF2, LASP1, TJP2, TMEM127, ZC3H7B, INF2, CTNNA1, CDC42BPG, SLC39A7, PPP6R1,
UPF1, NFE2L1, MST1R, PSMD3, CEP170B, CAPNS1, SBF1, JUP, SEPTIN9, UBE2Z, CANT1, NUCB1, CLPTM1, GANAB, TNRC18, INTS1, HNRNPL, ANKRD52, FAM168B, APH1A, KHNYN, GNB1, HUWE1, ARFGEF2, OGFR,
CENPB, PRPF19, PTBP1, ARHGEF5, ZNF664, HNRNPUL1, SEC16A, B4GALT5, SURF4, MPRIP, RAB5C, ACIN1, BCL3, SPSB1, CYFIP1, EIF4G1, ATP1A1, FAM120A, TRAPPC10, GNA11, TGOLN2, FBRS, MYO1D, MAPKAPK2, PHRF1,
LAMP1, CDC42BPB, MGAT4B, GTF3C1, NBL1, SEC61A1, SUPT6H, SDF4, NOP9, LRRC59, BLTP2, SRRM2, PIEZO1, SRCAP, NECTIN2, PACSIN2, PIM3, TCF20, ARHGEF11, ZFP91, TMEM259, ATRN, INPPL1, RUSF1, TMBIM1,
HDGF, CAPN1, CNOT12, GATAD2A, STK24, NCOR2, PLCB3, FLNB, HDLBP, SCRIB, PTPA, CALR, PLEKHM2, MARK2, P4HB, ANAPC2, RAD23B, POLR2A, SZRD1, ATXN7L3, SREBF2, PRRC2A, CIC, AKT1, PLXNB2
